# RO4241967-000

Organism: Homo sapiens
Source: Probes & Drugs

Targets (38):
- AKT1 (AKT serine/threonine kinase 1): biochemical pActivity 5.1
- AURKA (aurora kinase A): biochemical pActivity 5.6
- AURKB (aurora kinase B): biochemical pActivity 5.7
- BMPR2 (bone morphogenetic protein receptor type 2): inhibitor; biochemical pActivity 5.65
- CAMK1 (calcium/calmodulin dependent protein kinase I): biochemical pActivity 6.0
- CDC42BPA (CDC42 binding protein kinase alpha): biochemical pActivity 5.1
- CDC7 (cell division cycle 7): biochemical pActivity 7.5
- CDK2 (cyclin dependent kinase 2): biochemical pActivity 5.1
- CHUK (component of inhibitor of nuclear factor kappa B kinase complex): biochemical pActivity 5.8
- COQ8A (coenzyme Q8A): inhibitor; biochemical pActivity 6.01
- CSNK1A1 (casein kinase 1 alpha 1): inhibitor; biochemical pActivity 6.34
- CSNK1D (casein kinase 1 delta): inhibitor; biochemical pActivity 6.38
- CSNK1E (casein kinase 1 epsilon): inhibitor; biochemical pActivity 6.06
- DBF4 (DBF4-CDC7 kinase regulatory subunit): biochemical pActivity 6.9
- DYRK1A (dual specificity tyrosine phosphorylation regulated kinase 1A): biochemical pActivity 6.3
- ERBB4 (erb-b2 receptor tyrosine kinase 4): biochemical pActivity 5.6
- FLT4 (fms related receptor tyrosine kinase 4): biochemical pActivity 5.4
- FYN (FYN proto-oncogene, Src family tyrosine kinase): biochemical pActivity 6.2
- GSK3A (glycogen synthase kinase 3 alpha): biochemical pActivity 5.3
- IKBKB (inhibitor of nuclear factor kappa B kinase subunit beta): biochemical pActivity 5.6
- IRAK4 (interleukin 1 receptor associated kinase 4): biochemical pActivity 5.3
- ITK (IL2 inducible T cell kinase): biochemical pActivity 5.9
- KDR (kinase insert domain receptor): biochemical pActivity 5.4
- LIMK1 (LIM domain kinase 1): biochemical pActivity 5.5
- MARK2 (microtubule affinity regulating kinase 2): biochemical pActivity 5.3
- MARK3 (microtubule affinity regulating kinase 3): biochemical pActivity 5.5
- PIM1 (Pim-1 proto-oncogene, serine/threonine kinase): biochemical pActivity 5.3
- PKN2 (protein kinase N2): inhibitor; biochemical pActivity 5.67
- PLK4 (polo like kinase 4): biochemical pActivity 5.5
- PRKACA (protein kinase cAMP-activated catalytic subunit alpha): biochemical pActivity 5.7
- PRKCD (protein kinase C delta): biochemical pActivity 5.1
- PRKD2 (protein kinase D2): biochemical pActivity 6.3
- ROCK1 (Rho associated coiled-coil containing protein kinase 1): biochemical pActivity 6.4
- ROCK2 (Rho associated coiled-coil containing protein kinase 2): biochemical pActivity 7.2
- RPS6KB1 (ribosomal protein S6 kinase B1): biochemical pActivity 6.4
- SGK2 (serum/glucocorticoid regulated kinase 2): biochemical pActivity 5.5
- STK3 (serine/threonine kinase 3): biochemical pActivity 5.3
- WALK: biochemical pActivity 4.02
